Zopiclone
Homo sapiens, Harmonizome dataset HMDB Metabolites of Enzymes

Link: http://www.hmdb.ca/metabolites/HMDB15329
Set type: metabolite
Association: protein-metabolite associations by manual literature curation
Measurement: association by literature curation

Genes (10):
- CYP2C8 (cytochrome P450 family 2 subfamily C member 8)
- CYP2C9 (cytochrome P450 family 2 subfamily C member 9)
- CYP2E1 (cytochrome P450 family 2 subfamily E member 1)
- CYP3A4 (cytochrome P450 family 3 subfamily A member 4)
- GABRA1 (gamma-aminobutyric acid type A receptor subunit alpha1)
- GABRA2 (gamma-aminobutyric acid type A receptor subunit alpha2)
- GABRA3 (gamma-aminobutyric acid type A receptor subunit alpha3)
- GABRA5 (gamma-aminobutyric acid type A receptor subunit alpha5)
- PTGS1 (prostaglandin-endoperoxide synthase 1)
- TSPO (translocator protein)
